# increased blood osmolality

Organism: Mus musculus (genes given as human orthologs)
Source: Harmonizome dataset MPO Gene-Phenotype Associations
Set type: phenotype
Association: gene-phenotype associations from phenotyping studies of knockout mice
Measurement: association by various assays depending on phenotype

increase in the concentration of ions in the blood compared to the normal state (Mammalian Phenotype Ontology, MP_0008997)

Genes (13):
- AQP1 (aquaporin 1 (Colton blood group))
- AQP2 (aquaporin 2)
- AQP3 (aquaporin 3 (Gill blood group))
- ATP6V0A4 (ATPase H+ transporting V0 subunit a4)
- CLN3 (CLN3 lysosomal/endosomal transmembrane protein, battenin)
- LOC102723475 (potassium voltage-gated channel subfamily E regulatory subunit 1B)
- PLA2G4A (phospholipase A2 group IVA)
- RLN1 (relaxin 1)
- SLC2A2 (solute carrier family 2 member 2)
- SLC4A1 (solute carrier family 4 member 1 (Diego blood group))
- TRPV1 (transient receptor potential cation channel subfamily V member 1)
- TRPV4 (transient receptor potential cation channel subfamily V member 4)
- VAMP8 (vesicle associated membrane protein 8)

Link: http://www.informatics.jax.org/searches/Phat.cgi?id=MP:0008997
